# Hajdu-Cheney syndrome

Organism: Mus musculus
Source: Rat Genome Database disease ontology annotations
Evidence codes: IAGP association of genotype and phenotype; ISO sequence orthology

A bone disease characterized by short stature, coarse and dysmorphic facies, bowing of the long bones, and vertebral anomalies that has material basis in heterozygous mutation in the NOTCH2 gene on chromosome 1p12.

Genes annotated directly (3):
- Notch2 (notch 2): IAGP from MouseDO; ISO from OMIM; ISO from ClinVar PMID:16199547; 1 more
- Phgdh (3-phosphoglycerate dehydrogenase): ISO from ClinVar PMID:28492532
- Tbx15 (T-box 15): ISO from ClinVar PMID:28492532

Identifier: DOID:2736
Synonyms: acroosteolysis with osteoporosis and changes in skull and mandible; arthrodentoosteodysplasia; arthrodentoosteodysplasias; Cheney syndrome; HJCYS; multicentric osteolyses
Parent terms: is a autosomal dominant disease; is a syndrome; is a Acro-Osteolysis; is a Musculoskeletal Abnormalities
